chemical compound accumulation: decreased (cardiolipin)
Saccharomyces cerevisiae S288C, Saccharomyces Genome Database phenotype annotations

Parent terms: is a chemical compound accumulation: decreased

Genes whose perturbation gives this phenotype (20):
- AFG3 (AAA family ATPase AFG3): null, classical genetics, decreased in mitochondria PMID:19221197
- CLD1 (carboxylic ester hydrolase): null, classical genetics, aerobic conditions, ~50% reduction in cardiolipin levels in the null mutant cultured under aerobic conditions; returned  PMID:39038656
- COX6 (cytochrome c oxidase subunit VI): null, classical genetics, decreased in mitochondria PMID:19221197
- CRD1 (cardiolipin synthase): null, classical genetics, null mutant lacks detectable cardiolipin PMID:9614098; null, classical genetics, decreased in mitochondria PMID:19221197; null, classical genetics, decreased mitochondrial accumulation of cardiolipin PMID:23042293
- DDL1 (putative carboxylic ester hydrolase): null, classical genetics, microaerobic conditions, minimal cardiolipin levels in the null mutant cultured under microaerobic conditions PMID:39038656
- GEP4 (phosphatidylglycerophosphatase): null, classical genetics, decreased in mitochondria PMID:19221197
- GEP5 (Gep5p): null, classical genetics, decreased in mitochondria PMID:19221197
- HER2 (glutamyl-tRNA(Gln) amidotransferase subunit HER2): null, classical genetics, decreased in mitochondria PMID:19221197
- MDM10 (Mdm10p): null, classical genetics, decreased in mitochondria PMID:19221197
- MDM12 (ERMES complex subunit MDM12): null, classical genetics PMID:19556461
- MDM31 (Mdm31p): null, classical genetics, decreased in mitochondria PMID:19221197
- MDM32 (Mdm32p): null, classical genetics, decreased in mitochondria PMID:19221197
- MDM34 (ERMES complex subunit MDM34): null, classical genetics, decreased in mitochondria PMID:19221197
- MMM1 (ERMES complex subunit MMM1): null, classical genetics, decreased in mitochondria PMID:19221197
- PGS1 (CDP-diacylglycerol--glycerol-3-phosphate 3-phosphatidyltransferase): null, classical genetics, decreased mitochondrial accumulation of cardiolipin PMID:23042293
- TAM41 (putative phosphatidate cytidylyltransferase): null, classical genetics, decreased mitochondrial accumulation of cardiolipin PMID:23042293
- TAZ1 (lysophosphatidylcholine acyltransferase): null, classical genetics PMID:28188263; null, classical genetics, aerobic conditions, ~50% reduction in cardiolipin levels in the null mutant cultured under aerobic conditions; returned  PMID:39038656; null, classical genetics, microaerobic conditions, ~75% reduction in cardiolipin levels in the null mutant cultured under microaerobic conditions PMID:39038656
- UIP4 (Uip4p): null, classical genetics, log, reduced levels of cardiolipin, a membrane lipid, in the null mutant, in logarithmic phase cells PMID:41757620
- UPS1 (Ups1p): null, classical genetics, decreased in mitochondria PMID:19221197; null, classical genetics PMID:19506038; null, classical genetics, decreased mitochondrial accumulation of cardiolipin PMID:23042293; 2 more
- YTA12 (m-AAA protease subunit YTA12): null, classical genetics, decreased in mitochondria PMID:19221197
